# positive regulation of meiosis I

Organism: Mus musculus
Source: Gene Ontology annotations
Aspect: biological process
Evidence codes: IMP mutant phenotype; ISO sequence orthology

Any process that increases the rate, frequency, or extent of meiosis I, a cell cycle process comprising the steps by which a cell progresses through the first phase of meiosis, in which cells divide and homologous chromosomes are paired and segregated from each other, producing two daughter cells.

Genes annotated directly (5):
- Dmrt1 (doublesex and mab-3 related transcription factor 1): acts upstream of or within, IMP (positively regulates meiosis I) PMID:21621532
- Eif4g3 (eukaryotic translation initiation factor 4 gamma, 3): acts upstream of or within, IMP PMID:20430745
- Fbxo5 (F-box protein 5): acts upstream of or within, ISO PMID:17190794
- Piwil2 (piwi-like RNA-mediated gene silencing 2): acts upstream of or within, IMP PMID:14736746
- Prdm9 (PR domain containing 9): acts upstream of or within, IMP (positively regulates meiosis I) PMID:16292313

Identifier: GO:0060903
Parent terms: is a positive regulation of meiotic nuclear division; is a regulation of meiosis I
Regulates: positively regulates meiosis I
